# NKX2-6 (NK2 homeobox 6)

Organism: Homo sapiens
Source: ChEA3 tissue library, osteoblast
Content: genes co-expressed with the factor in samples of this tissue

Co-expressed genes (300):
EIF4A1P10 TUBB4A GFRA3 EIF4A1P2 CCL8 OR7E11P FOXA3 RASSF10 XXBAC-BPG181B23.6 PKM EFNA1 KCTD14 MRPL49 NIPSNAP1 KYAT1 DEFA9P PDE2A IL1A AC243790.1 HACL1 RASGEF1C JUP ACOD1 RP11-544M22.13 UBB
CST4 UGT3A2 CSTF1 FMNL1 ADSL RP5-961K14.1 EIF4A1 IL20 NELFE EIF3D RP11-529H20.3 RPS6KA1 FPR1 DERL3 GOT2 FTLP12 HID1 EEF1A1 CCL4 STOX1 MCRS1 QARS DCTN2 GAPDH AIF1L
GATB CTC-448F2.3 UNG APEH CPNE1 PSMD13 TRAP1 NPFFR2 USP18 TP53 GPN1 CYP2S1 HCK MLH1 DDX28 GPS1 CAPSL SLFN13 ERAL1 PADI3 DRD2 PLS1 UQCRC1 TUFM MRPS27
RUVBL2 DENND1C RPA1 ATG7 LPAR3 RP11-736N17.11 TMEM215 PPP1CA HADHA MACROH2A1 RSAD2 DIABLO UBD DEFA3 MTMR8 CASR SLC38A3 ELAC2 F11R CDK4 RPS17P11 PSME1 ACAD9 GART VPS33A
FETUB HSD17B8 NUP93 PSMD3 HS3ST6 HES7 AHCY GSS DRG2 GTF3C5 MICU1 PRIM2 JMJD7 FAM163A MCM2 CHRM4 OAS2 ATP6V0D1 TBL3 NUP88 OR7E21P NPRL2 DEFA8P CAPG NIF3L1
RP11-5P18.10 EFTUD2 NLRP3 SNX17 UQCRC2 ANAPC7 MRPL38 THEM6 GCK FDFT1 ACO2 DDX56 MRPS2 APEX2 RUVBL1 SENP3 LCE1F DLST GRHL3 FIBP RPUSD2 USP39 UTP4 RP11-548K23.11 INPP5D
CLPB EEFSEC RTCB NELFCD PPIA SMPDL3B RP11-467L13.5 TRIM21 IMPDH2 SPINT1 MX1 COG4 EEF1G NDUFV1 XRCC6 SHKBP1 EMID1 CKMT1A TNIP1 MICB KATNB1 ANKK1 C1QL4 RP11-137J7.3 ETV4
POC1A PIM2 POLD2 PRPF6 MERTK MCM5 IP6K1 RP11-208G20.2 COPS6 OR2B6 DHPS HADH MED27 XRCC3 GEMIN4 GFPT2 WRAP53 USP44 ATPAF2 RPS3A FKBPL WDR54 KB-1396H2.2 FKBP4 SDHA
EDARADD SINHCAF SLC25A3 RPA2 PPY NUP85 ALDH16A1 ERCC3 CADM4 RAET1G GLOD4 CMTR1 SUV39H1 MRPL37 LARGE2 TEX10 MTCH1 RPS3AP5 RPL22P11 ART5 SNX5P1 BAG6 GABRD ILF2 DRG1
FANCG NRM TFIP11 SLC37A4 POLR2C YJU2 COQ9 OAS1 SHMT1 DHFRP1 TRPC4AP PHB2 TNFRSF8 INPP5J ACOT2 MTHFD1 PML ST8SIA6 SAP30BP HPCA METTL1 PRMT1 NDUFA10 PCIF1 UNC45A
RBPMS2 POLE3 METTL2A CCL2 SARS2 PMPCA CDK5RAP1 SMYD5 SCN4B DHRS13 ABI3 XAB2 CCT4 SNX11 RFC5 KLHDC3 EXOSC2 IMMT RP11-404K5.1 GFM2 CCT7 ATP5F1B UBL7 PRMT5 EBI3
CIAPIN1 INTS9 MRPL17 UCP1 PLEK2 PPT1 DMBT1 TMX2 ARRB2 NRGN SNRNP40 VPS72 PPIF MAF1 FOXE1 RAE1 NOC4L SLC25A5 PDCD2L RPL7A UCP2 AC092106.1 ARAP2 L3MBTL2 OASL
